TSFM
Homo sapiens, Enrichr library BioPlex 2017

Set type: proteins that physically interact with the named protein or belong to its complex
Resource: http://bioplex.hms.harvard.edu/

Genes (12):
- PUS1 (pseudouridine synthase 1)
- CST4 (cystatin S)
- MTIF2 (mitochondrial translational initiation factor 2)
- CST2 (cystatin SA)
- MRPL12 (mitochondrial ribosomal protein L12)
- ATXN7L2 (ataxin 7 like 2)
- GTF2E2 (general transcription factor IIE subunit 2)
- IGHA1 (immunoglobulin heavy constant alpha 1)
- ATP5F1D (ATP synthase F1 subunit delta)
- OXLD1 (oxidoreductase like domain containing 1)
- AMY1C (amylase alpha 1C)
- ZG16B (zymogen granule protein 16B)
